Phenotype: acantholysis
Species: Mus musculus
Database: Mouse Genome Informatics, Mammalian Phenotype annotations of single-gene genotypes
Description: separation of prickle cells of the spinous layer of the epidermis, resulting in atrophy of the prickle cell layer, as in conditions such as pemphigus vulgaris and Darier disease
Identifier: MP:0004241
Parent terms: is a abnormal epidermis stratum spinosum morphology

Genes whose perturbation gives this phenotype (4):
- Dsc1 (desmocollin 1): Dsc1<tm1Dga>/Dsc1<tm1Dga> PMID:11714727
- Dsg3 (desmoglein 3): Dsg3<tm1Stan>/Dsg3<tm1Stan> PMID:9166409
- Jup (junction plakoglobin): Jup<tm1Kem>/Jup<tm1Kem> PMID:8954745
- Tuft1 (tuftelin 1): Tuft1<tm1a(KOMP)Wtsi>/Tuft1<tm1a(KOMP)Wtsi> PMID:37716648
